# hematopoietic stem cell homeostasis

Organism: Xenopus laevis
Source: Gene Ontology annotations
Aspect: biological process
Evidence codes: IEA electronic annotation

Any biological process involved in the maintenance of the steady-state number of hematopoietic stem cells within a population of cells.

Genes annotated directly (3):
- ubap2.L (ubiquitin associated protein 2 L homeolog): acts upstream of or within, IEA
- ubap2.S (ubiquitin associated protein 2 S homeolog): acts upstream of or within, IEA
- ubap2l.S (ubiquitin associated protein 2 like S homeolog): acts upstream of or within, IEA

Identifier: GO:0061484
Parent terms: is a homeostasis of number of cells
